Gene set: mastitis
Species: Homo sapiens
Database: Harmonizome dataset GeneRIF Biological Term Annotations
Set type: biological term
Association: gene-biological term associations from literature-supported statements describing functions of genes
Measurement: association by literature curation

Genes (7):
ICAM1, ICAM2, IL6, MUC1, MUC16, NOD2, SELE
